Organism: Homo sapiens
Source: miEAA, NPInter mature

microRNAs (1):
hsa-miR-106a-3p

microRNA set: RP11-834C11.11
